Organism: Rattus norvegicus
Source: Gene Ontology annotations
Aspect: biological process
Evidence codes: IDA direct assay; ISO sequence orthology

Genes annotated directly (3):
- Cnpy2 (canopy FGF signaling regulator 2): acts upstream of, ISO
- Crp (C-reactive protein): involved in, IDA PMID:8305421
- Nr1h4 (nuclear receptor subfamily 1, group H, member 4): involved in, ISO

Further genes annotated to more specific terms (23):
- Abcc8 (ATP binding cassette subfamily C member 8)
- Anxa2 (annexin A2)
- Apoc3 (apolipoprotein C3)
- Csk (C-terminal Src kinase)
- Hnrnpk (heterogeneous nuclear ribonucleoprotein K)
- Il19 (interleukin 19)
- Itgav (integrin subunit alpha V)
- Itgb3 (integrin subunit beta 3)
- Khsrp (KH-type splicing regulatory protein)
- Ldlr (low density lipoprotein receptor)
- Ldlrap1 (low density lipoprotein receptor adaptor protein 1)
- Mir106a (microRNA 106a)
- Mir133a1 (microRNA 133a-1)
- Mir148a (microRNA 148a)
- Mir17 (microRNA 17)
- Mir185 (microRNA 185)
- Mir199a2 (microRNA 199a-2)
- Mir27a (microRNA 27a)
- Mir27b (microRNA 27b)
- Mir3582 (microRNA 3582)
- Mylip (myosin regulatory light chain interacting protein)
- Pcsk9 (proprotein convertase subtilisin/kexin type 9)
- Trem2 (triggering receptor expressed on myeloid cells 2)

GO term: regulation of low-density lipoprotein particle clearance
Any process that modulates the rate, frequency or extent of low-density lipoprotein particle clearance. Low-density lipoprotein particle clearance is the process in which a low-density lipoprotein particle is removed from the blood via receptor-mediated endocytosis and its constituent parts degraded.
Identifier: GO:0010988
Parent terms: is a regulation of lipoprotein particle clearance
Regulates: regulates low-density lipoprotein particle clearance
Child terms with annotated genes: negative regulation of low-density lipoprotein particle clearance (19); positive regulation of low-density lipoprotein particle clearance (4)
